growth hormone secretion
Canis lupus familiaris, Gene Ontology annotations

The regulated release of growth hormone from secretory granules into the blood.

Identifier: GO:0030252
Synonyms: somatotropin secretion
Parent terms: is a peptide hormone secretion
Aspect: biological process
Evidence codes: IBA biological aspect of ancestor; IEA electronic annotation; ISS sequence or structural similarity

Genes annotated directly (2):
- RAB1A (RAB1A, member RAS oncogene family): involved in, IEA; ISS
- GHRH (growth hormone releasing hormone): involved in, IBA; IEA
